Organism: Sus scrofa
Source: Gene Ontology annotations
Aspect: biological process
Evidence codes: IEA electronic annotation

Genes annotated directly (1):
- LPCAT3 (lysophosphatidylcholine acyltransferase 3): involved in, IEA

GO term: chylomicron assembly
The non-covalent aggregation and arrangement of proteins and lipids in the intestine to form a chylomicron.
Identifier: GO:0034378
Parent terms: is a plasma lipoprotein particle assembly
